molecular condensate scaffold activity
Macaca mulatta, Gene Ontology annotations

Binding and bringing together two or more macromolecules in contact, permitting those molecules to organize as a molecular condensate.

Identifier: GO:0140693
Synonyms: phase separation nucleation activity; phase separation nucleator activity
Parent terms: is a protein-macromolecule adaptor activity
Aspect: molecular function
Evidence codes: IBA biological aspect of ancestor; IEA electronic annotation; ISS sequence or structural similarity

Genes annotated directly (3):
- PRNP (prion protein): enables, IEA; IBA
- TP53 (tumor protein p53): enables, IEA; ISS
- G3BP2 (G3BP stress granule assembly factor 2): enables, IEA; IBA

Genes annotated directly: enables, IEA (37):
- ALKBH5 (alkB homolog 5, RNA demethylase)
- AR (androgen receptor)
- BLNK (B cell linker)
- BRD3 (bromodomain containing 3)
- CAPRIN1 (cell cycle associated protein 1)
- CCNT1 (cyclin T1)
- CEP112 (centrosomal protein 112)
- CGAS (cyclic GMP-AMP synthase)
- CNP (2',3'-cyclic nucleotide 3' phosphodiesterase)
- EZH1 (enhancer of zeste 1 polycomb repressive complex 2 subunit)
- FAM81A (family with sequence similarity 81 member A)
- FMR1 (Fragile X messenger ribonucleoprotein 1)
- FXR1 (FMR1 autosomal homolog 1)
- G3BP1 (G3BP stress granule assembly factor 1)
- HNRNPA2B1 (heterogeneous nuclear ribonucleoprotein A2/B1)
- LGALS3 (galectin 3)
- MAVS (mitochondrial antiviral signaling protein)
- MECP2 (methyl-CpG binding protein 2)
- MSI1 (musashi RNA binding protein 1)
- NCK1 (NCK adaptor protein 1)
- NFE2L2 (NFE2 like bZIP transcription factor 2)
- NLRP1 (NLR family pyrin domain containing 1)
- NLRP6 (NLR family pyrin domain containing 6)
- NUP153 (nucleoporin 153)
- NUP98 (nucleoporin 98 and 96 precursor)
- PDZD8 (PDZ domain containing 8)
- PGLYRP2 (peptidoglycan recognition protein 2)
- RXRG (retinoid X receptor gamma)
- SHISA5 (shisa family member 5)
- SOS1 (SOS Ras/Rac guanine nucleotide exchange factor 1)
- SQSTM1 (sequestosome 1)
- TARDBP (TAR DNA binding protein)
- TOP1 (DNA topoisomerase I)
- TRIM72 (tripartite motif containing 72)
- UBQLN2 (ubiquilin 2)
- WNK1 (WNK lysine deficient protein kinase 1)
- WNK3 (WNK lysine deficient protein kinase 3)

Genes annotated directly: enables, IBA (5):
CDCA2, EDC3, EDC4, MYOZ2, MYOZ3

Genes annotated directly: enables, IBA; IEA (4):
- MKI67 (marker of proliferation Ki-67)
- MYOZ1 (myozenin 1)
- SPATA18 (spermatogenesis associated 18)
- SURF6 (surfeit 6)
